Transcription factor: HDAC2 (histone deacetylase 2)
Species: Homo sapiens
Database: TransmiR v3, literature

Repressed microRNAs (15):
- hsa-mir-130a: PMID 26436920
- hsa-mir-141: feedback loop; PMID 23975430
- hsa-mir-155: PMID 24675724
- hsa-mir-182: PMID 23625969
- hsa-mir-183: HTR-8/SVNEO, Luciferase reporter assay; PMID 33164209, 23625969
- hsa-mir-200a: PMID 23975430
- hsa-mir-200b: PMID 23975430, 24174534
- hsa-mir-200c: PMID 23975430, 25791170
- hsa-mir-204: Human adipose-derived stem cells, ChIP; PMID 33461605
- hsa-mir-33a: WM451;A375, ChIP; PMID 33664256
- hsa-mir-424: PMID 23724129
- hsa-mir-429: PMID 23975430
- hsa-mir-455: MCF7;MDA-MB-231, ChIP, Luciferase reporter assay; PMID 31492753
- hsa-mir-503: PMID 23724129
- hsa-mir-96: PMID 23625969

Regulated microRNAs, direction not stated (1):
- hsa-mir-423: Caski-1;786-O, ChIP, Luciferase reporter assay; PMID 32583425
